Set: von Willebrand factor, type C
Species: Homo sapiens
Database: Harmonizome dataset InterPro Predicted Protein Domain Annotations
Link: https://www.ebi.ac.uk/interpro/entry/IPR001007
Set type: protein domain
Association: protein-protein domain associations by sequence similarity to domain signatures
Measurement: association by computational motif search

Genes (37):
CCN3, COL1A1, COL2A1, ECM2, COL5A2, BMPER, MUC5B, FRAS1, CCN2, COL3A1, THBS1, CCN4, SSPOP, NELL1, JAG2, TECTA, KCP, CCN5, VWF, OTOG, PXDN, JAG1, DGCR2, PXDNL, VWC2,
FCGBP, ZAN, MUC2, NELL2, CRIM1, CHRDL1, CCN1, THBS2, VWCE, VWC2L, CHRD, CHRDL2
